Organism: Mus musculus
Source: miEAA, TransmiR Transcription factors precursor

microRNAs (574):
mmu-let-7a-2, mmu-let-7b, mmu-let-7c-2, mmu-let-7e, mmu-let-7g, mmu-let-7j, mmu-let-7k, mmu-mir-100, mmu-mir-101a, mmu-mir-101b, mmu-mir-101c, mmu-mir-103-1, mmu-mir-106a, mmu-mir-106b, mmu-mir-107, mmu-mir-10b, mmu-mir-1191b, mmu-mir-1192, mmu-mir-1195, mmu-mir-1197, mmu-mir-1199, mmu-mir-12178, mmu-mir-12180, mmu-mir-12182, mmu-mir-12184,
mmu-mir-12185, mmu-mir-12186, mmu-mir-12187, mmu-mir-12188, mmu-mir-12191, mmu-mir-12192, mmu-mir-12193, mmu-mir-12196, mmu-mir-12197, mmu-mir-12198, mmu-mir-122, mmu-mir-12201, mmu-mir-12203, mmu-mir-12204, mmu-mir-12205, mmu-mir-122b, mmu-mir-1249, mmu-mir-125a, mmu-mir-125b-1, mmu-mir-1264, mmu-mir-126b, mmu-mir-1271, mmu-mir-128-1, mmu-mir-128-2, mmu-mir-1291,
mmu-mir-1298, mmu-mir-1306, mmu-mir-130a, mmu-mir-132, mmu-mir-133a-2, mmu-mir-139, mmu-mir-140, mmu-mir-141, mmu-mir-143, mmu-mir-145a, mmu-mir-146b, mmu-mir-148a, mmu-mir-148b, mmu-mir-1839, mmu-mir-1843a, mmu-mir-185, mmu-mir-186, mmu-mir-1892, mmu-mir-1893, mmu-mir-1894, mmu-mir-1898, mmu-mir-18b, mmu-mir-1903, mmu-mir-1904, mmu-mir-1907,
mmu-mir-190a, mmu-mir-1911, mmu-mir-1912, mmu-mir-192, mmu-mir-1927, mmu-mir-1929, mmu-mir-1930, mmu-mir-1931, mmu-mir-1932, mmu-mir-1933, mmu-mir-1934, mmu-mir-1936, mmu-mir-1938, mmu-mir-193b, mmu-mir-194-1, mmu-mir-194-2, mmu-mir-1941, mmu-mir-1943, mmu-mir-1945, mmu-mir-1946b, mmu-mir-1948, mmu-mir-1950, mmu-mir-1951, mmu-mir-1954, mmu-mir-1956,
mmu-mir-1958, mmu-mir-1960, mmu-mir-1964, mmu-mir-1968, mmu-mir-1969, mmu-mir-196a-1, mmu-mir-196b, mmu-mir-1970b, mmu-mir-1970c, mmu-mir-1981, mmu-mir-1983, mmu-mir-199a-1, mmu-mir-199a-2, mmu-mir-199b, mmu-mir-19b-2, mmu-mir-1b, mmu-mir-200c, mmu-mir-203, mmu-mir-203b, mmu-mir-207, mmu-mir-20b, mmu-mir-211, mmu-mir-212, mmu-mir-2139, mmu-mir-214,
mmu-mir-215, mmu-mir-218-1, mmu-mir-21a, mmu-mir-22, mmu-mir-23a, mmu-mir-23b, mmu-mir-24-1, mmu-mir-24-2, mmu-mir-25, mmu-mir-26a-1, mmu-mir-26a-2, mmu-mir-26b, mmu-mir-27a, mmu-mir-27b, mmu-mir-28a, mmu-mir-290a, mmu-mir-290b, mmu-mir-291a, mmu-mir-291b, mmu-mir-292a, mmu-mir-292b, mmu-mir-293, mmu-mir-294, mmu-mir-295, mmu-mir-299a,
mmu-mir-29a, mmu-mir-29b-1, mmu-mir-29b-2, mmu-mir-29c, mmu-mir-301a, mmu-mir-3057, mmu-mir-3058, mmu-mir-3064, mmu-mir-3065, mmu-mir-3068, mmu-mir-3069, mmu-mir-3071, mmu-mir-3073a, mmu-mir-3073b, mmu-mir-3074-2, mmu-mir-3075, mmu-mir-3076, mmu-mir-3077, mmu-mir-3082, mmu-mir-3083b, mmu-mir-3084-1, mmu-mir-3084-2, mmu-mir-3086, mmu-mir-3088, mmu-mir-3089,
mmu-mir-3091, mmu-mir-3092, mmu-mir-3093, mmu-mir-3094, mmu-mir-3095, mmu-mir-3098, mmu-mir-30a, mmu-mir-30c-1, mmu-mir-30d, mmu-mir-30e, mmu-mir-31, mmu-mir-3100, mmu-mir-3101, mmu-mir-3104, mmu-mir-3105, mmu-mir-3112, mmu-mir-3154, mmu-mir-32, mmu-mir-323, mmu-mir-326, mmu-mir-329, mmu-mir-33, mmu-mir-338, mmu-mir-339, mmu-mir-340,
mmu-mir-343, mmu-mir-344i, mmu-mir-345, mmu-mir-346, mmu-mir-3473c, mmu-mir-3473d, mmu-mir-3473e, mmu-mir-3473g, mmu-mir-34a, mmu-mir-3552, mmu-mir-3569, mmu-mir-3618, mmu-mir-363, mmu-mir-378a, mmu-mir-378c, mmu-mir-379, mmu-mir-380, mmu-mir-3964, mmu-mir-3968, mmu-mir-3971, mmu-mir-411, mmu-mir-423, mmu-mir-448, mmu-mir-449a, mmu-mir-449b,
mmu-mir-449c, mmu-mir-455, mmu-mir-466f-1, mmu-mir-466f-2, mmu-mir-466f-4, mmu-mir-466m, mmu-mir-483, mmu-mir-484, mmu-mir-486a, mmu-mir-497b, mmu-mir-499, mmu-mir-504, mmu-mir-5098, mmu-mir-5100, mmu-mir-5103, mmu-mir-5104b, mmu-mir-5108, mmu-mir-5110, mmu-mir-5112, mmu-mir-5113, mmu-mir-5114, mmu-mir-5121, mmu-mir-5122, mmu-mir-5123, mmu-mir-5124a,
mmu-mir-5125, mmu-mir-5126, mmu-mir-5128, mmu-mir-5129, mmu-mir-5130, mmu-mir-5131, mmu-mir-5133, mmu-mir-5134, mmu-mir-5135, mmu-mir-5136, mmu-mir-546, mmu-mir-5615-1, mmu-mir-5615-2, mmu-mir-5617, mmu-mir-5618, mmu-mir-5619, mmu-mir-5620, mmu-mir-5621, mmu-mir-5623, mmu-mir-5624, mmu-mir-5625, mmu-mir-5626, mmu-mir-5627, mmu-mir-5709, mmu-mir-574,
mmu-mir-582, mmu-mir-592, mmu-mir-6236, mmu-mir-6241, mmu-mir-6344, mmu-mir-6345, mmu-mir-6349, mmu-mir-6351, mmu-mir-6353, mmu-mir-6359, mmu-mir-6365, mmu-mir-6366, mmu-mir-6371, mmu-mir-6374, mmu-mir-6376, mmu-mir-6387, mmu-mir-6391, mmu-mir-6392, mmu-mir-6394, mmu-mir-6397, mmu-mir-6398, mmu-mir-6399, mmu-mir-6400, mmu-mir-6406, mmu-mir-6407,
mmu-mir-6409, mmu-mir-6413, mmu-mir-6415, mmu-mir-6418, mmu-mir-6516, mmu-mir-652, mmu-mir-6539, mmu-mir-6540, mmu-mir-6541, mmu-mir-6546, mmu-mir-664, mmu-mir-669b, mmu-mir-669d, mmu-mir-669e, mmu-mir-669f, mmu-mir-669l, mmu-mir-669n, mmu-mir-670, mmu-mir-671, mmu-mir-6715, mmu-mir-6769b, mmu-mir-677, mmu-mir-678, mmu-mir-681, mmu-mir-684-2,
mmu-mir-686, mmu-mir-687, mmu-mir-688, mmu-mir-6896, mmu-mir-6897, mmu-mir-6898, mmu-mir-6899, mmu-mir-6900, mmu-mir-6901, mmu-mir-6902, mmu-mir-6903, mmu-mir-6904, mmu-mir-6905, mmu-mir-6907, mmu-mir-6908, mmu-mir-6909, mmu-mir-691, mmu-mir-6910, mmu-mir-6911, mmu-mir-6912, mmu-mir-6913, mmu-mir-6914, mmu-mir-6915, mmu-mir-6916, mmu-mir-6917,
mmu-mir-6918, mmu-mir-6919, mmu-mir-6921, mmu-mir-6922, mmu-mir-6923, mmu-mir-6924, mmu-mir-6925, mmu-mir-6926, mmu-mir-6927, mmu-mir-6928, mmu-mir-6929, mmu-mir-6930, mmu-mir-6931, mmu-mir-6933, mmu-mir-6935, mmu-mir-6936, mmu-mir-6937, mmu-mir-6938, mmu-mir-6942, mmu-mir-6943, mmu-mir-6944, mmu-mir-6945, mmu-mir-6946, mmu-mir-6947, mmu-mir-6948,
mmu-mir-695, mmu-mir-6950, mmu-mir-6952, mmu-mir-6955, mmu-mir-6956, mmu-mir-6957, mmu-mir-6958, mmu-mir-6959, mmu-mir-6961, mmu-mir-6962, mmu-mir-6963, mmu-mir-6964, mmu-mir-6965, mmu-mir-6966, mmu-mir-6967-1, mmu-mir-6967-2, mmu-mir-6969, mmu-mir-697, mmu-mir-6970, mmu-mir-6971, mmu-mir-6972, mmu-mir-6973a, mmu-mir-6975, mmu-mir-6976, mmu-mir-6977,
mmu-mir-6978, mmu-mir-6979, mmu-mir-698, mmu-mir-6980, mmu-mir-6981, mmu-mir-6982, mmu-mir-6983, mmu-mir-6984, mmu-mir-6987, mmu-mir-6988, mmu-mir-6990, mmu-mir-6991, mmu-mir-6992, mmu-mir-6993, mmu-mir-6994, mmu-mir-6995, mmu-mir-6996, mmu-mir-6997, mmu-mir-6998, mmu-mir-6999, mmu-mir-7000, mmu-mir-7001, mmu-mir-7002, mmu-mir-7003, mmu-mir-7004,
mmu-mir-7005, mmu-mir-7008, mmu-mir-7009, mmu-mir-701, mmu-mir-7011, mmu-mir-7012, mmu-mir-7015, mmu-mir-7019, mmu-mir-702, mmu-mir-7021, mmu-mir-7022, mmu-mir-7023, mmu-mir-7024, mmu-mir-7025, mmu-mir-7026, mmu-mir-7027, mmu-mir-7028, mmu-mir-7029, mmu-mir-7031, mmu-mir-7034, mmu-mir-7035, mmu-mir-7036a, mmu-mir-7036b, mmu-mir-7037, mmu-mir-7038,
mmu-mir-7039, mmu-mir-704, mmu-mir-7040, mmu-mir-7041, mmu-mir-7042, mmu-mir-7043, mmu-mir-7047, mmu-mir-7048, mmu-mir-7049, mmu-mir-7051, mmu-mir-7052, mmu-mir-7053, mmu-mir-7054, mmu-mir-7055, mmu-mir-7057, mmu-mir-7059, mmu-mir-7061, mmu-mir-7065, mmu-mir-7067, mmu-mir-7068, mmu-mir-7069, mmu-mir-707, mmu-mir-7070, mmu-mir-7073, mmu-mir-7074,
mmu-mir-7075, mmu-mir-7076, mmu-mir-7077, mmu-mir-7078, mmu-mir-7079, mmu-mir-708, mmu-mir-7081, mmu-mir-7082, mmu-mir-7083, mmu-mir-7084, mmu-mir-7085, mmu-mir-7086, mmu-mir-7087, mmu-mir-7088, mmu-mir-7089, mmu-mir-709, mmu-mir-7115, mmu-mir-7116, mmu-mir-7118, mmu-mir-7119, mmu-mir-719, mmu-mir-721, mmu-mir-7210, mmu-mir-7212, mmu-mir-7219,
mmu-mir-7220, mmu-mir-7226, mmu-mir-7227, mmu-mir-7231, mmu-mir-7233, mmu-mir-7237, mmu-mir-7240, mmu-mir-744, mmu-mir-7578, mmu-mir-758, mmu-mir-759, mmu-mir-761, mmu-mir-762, mmu-mir-763, mmu-mir-764, mmu-mir-7646, mmu-mir-7650, mmu-mir-7651, mmu-mir-7653, mmu-mir-7655, mmu-mir-7656, mmu-mir-7657, mmu-mir-7659, mmu-mir-7660, mmu-mir-7661,
mmu-mir-7663, mmu-mir-7664, mmu-mir-7665, mmu-mir-7670, mmu-mir-7671, mmu-mir-7672, mmu-mir-7674, mmu-mir-7675, mmu-mir-7676-2, mmu-mir-7677, mmu-mir-7678, mmu-mir-7680, mmu-mir-7681, mmu-mir-7682, mmu-mir-7684, mmu-mir-7687, mmu-mir-7688, mmu-mir-7a-1, mmu-mir-7b, mmu-mir-802, mmu-mir-8090, mmu-mir-8092, mmu-mir-8093, mmu-mir-8094, mmu-mir-8096,
mmu-mir-8097, mmu-mir-8098, mmu-mir-8099-1, mmu-mir-8101, mmu-mir-8102, mmu-mir-8105, mmu-mir-8106, mmu-mir-8107, mmu-mir-8111, mmu-mir-8114, mmu-mir-8115, mmu-mir-8116, mmu-mir-8118, mmu-mir-8119, mmu-mir-8120, mmu-mir-872, mmu-mir-876, mmu-mir-877, mmu-mir-9-1, mmu-mir-92a-2, mmu-mir-92b, mmu-mir-93, mmu-mir-9768, mmu-mir-99b

microRNA set: Rxra
